GO term: tripeptide transmembrane transporter activity
Species: Schizosaccharomyces pombe
Database: Gene Ontology annotations
Description: Enables the transfer of a tripeptide, a compound containing three amino acids linked together by peptide bonds, from one side of a membrane to the other.
Identifier: GO:0042937
Parent terms: is a oligopeptide transmembrane transporter activity
Child terms with annotated genes: glutathione transmembrane transporter activity (2)
Aspect: molecular function
Evidence codes: IBA biological aspect of ancestor

Genes annotated directly (1):
- ptr2 (PTR family peptide transporter): enables, IBA

Further genes annotated to more specific terms (2):
mtm1, pgt1
